Abnormally loud pulmonic component of the second heart sound
Homo sapiens, Human Phenotype Ontology gene annotations

Identifier: HP:0031687
Synonyms: Accentuation of the pulmonic component of the second heart sound
Parent terms: is a Abnormal second heart sound

Genes with this phenotype in their diseases (3):
- BMPR2 (bone morphogenetic protein receptor type 2): pulmonary venoocclusive disease 1 (OMIM:265450, 1/1)
- SMAD9 (SMAD family member 9): pulmonary hypertension, primary, 2 (OMIM:615342, 1/2)
- TLL1 (tolloid like 1): Atrial septal defect, ostium primum type (ORPHA:99106, frequent)
